Transcription factor: ZNF699 (zinc finger protein 699)
Species: Homo sapiens
Database: ChEA3 tissue library, fibroblast
Content: genes co-expressed with the factor in samples of this tissue

Co-expressed genes (300):
ZFP30, DHRS2, RP11-73B8.2, MSH6, OR7E19P, ZNF723, ZNF479, ESCO2, SLC9A3P2, FTCD, OR7H1P, SFTA3, AACSP1, VN1R88P, FRG2EP, MSH2, NKX2-1, ZNF733P, ZNF492, BNIP3P30, C1QL4, ZNF727, OR2L13, ZNF679, H1-2,
CCDC144NL, ZNF98, AC004004.2, BNIP3P35, PSG9, LIFR, H1-4, ZNF676, RP11-561N12.2, H2BC27P, MRGBP, H2AC19, THAP12P8, ADARB1, LRPPRC, WDR74, UBTFL3, SKP2, MEIOB, ZNF730, H2BC18, ZNF849P, ZNF841, H2BC8, BNIP3P31,
FOXN2, MARK2P11, CLPTM1L, H2AC11, H3C8, MAPK9, H2AC13, ZNF542P, ZNF729, ZNF607, BCHE, PRKCE, H3C10, NKX2-8, MIMS1, H2BC5, CH17-53B9.2, H2BC12, H3C15, H3C14, H3C12, RNMT, TEX19, DIDO1, H3C3,
ZNF714, H1-5, DEK, MCFD2, ARFGEF2, RP1-34B20.21, GON4L, CCT5, H2AZ2, AC002310.11, ZNF680P1, LMNB2, ZNF45, DPPA4, MPP7, AC092664.1, NUP155, LSM14B, USP37, FIGNL1, H2BC11, ZNF738, LONRF2P1, RP11-10F11.3, BACH1,
H2BC9, TRIP13, NUCKS1, PCLO, SLCO4A1, MCM2, DYRK1A, PCNT, SMCHD1, H2AC6, H3C7, GID8, HELZ2, UBE2SP1, RP11-440D17.2, PPM1B, H1-3, ZNF257, ZNF354C, RP11-312J18.5, TOPBP1, RP3-375P9.2, H2BC13, ZNF736, TCFL5,
OGFR, KRT18P42, LMNB1, TRIO, RP11-359H18.2, THADA, ICE1, ARHGEF10, ZNF354B, FBXO11, H2BC4, PREPL, OR2X1P, SPATA31C2, UBBP4, SNAPC1, H2AC16, RPL36A-HNRNPH2, LHX2, CTD-3105H18.16, ZNF431, ZNF493, DOCK2, ALPG, ALYREF,
RP11-740C1.2, OR4K7P, PPIAP31, PSG2, H4C14, UBE2QL1, RRP1, WDR76, MAGEB6, RPL13P12, CLK3P2, SUMO2P1, EIF3B, KLHL11, RPS4XP6, KBTBD11-OT1, TPI1P1, STOX1, KRT18P20, DDX27, CTD-2012B7.1, NDUFV3, PGAM1P10, CEP192, PKMP1,
PPP4R1, SLFN11, RPS10P28, HLTF, TMPO, DNAH11, UHRF1, AJAP1, STAU1, TTL, SPX, H2BC17, HNRNPA3P14, MESTP3, VDAC1P5, H2BC21, CTD-3233P19.7, CFAP251, OTULIN, IL7R, UBE2SP2, ZNF638, FEM1A, KRT18P33, RP11-79L9.2,
CBX3, H2BC10, HNRNPA1P50, CCT5P2, H3C2, RP11-490H24.5, RP11-140L24.4, GTF2IP2, RPL13AP3, TMPRSS9, PLEKHJ1, ZNF99, PGAM5, RPS3AP52, ZNF221, SDC4, KNTC1, TRAPPC10, DNAJC5, ADCY9, RPS4XP8, EIF2S3B, H3C1, SLC4A1, EEF1A1P13,
VN1R85P, RPL7AP6, RLIM, RPS10P27, ZNF788P, RBL1, TK1, RP11-535M15.2, HNRNPA1P35, VAPB, NPM1P31, AC098817.5, ZNF460, NEDD9, CEP72, CTD-2561J22.2, EIF4HP1, RP11-516A11.1, RP11-193H5.2, SUMO2P6, RP11-281J9.1, BNIP3P29, RP11-84H6.1, H2AC8, ITCH,
AURKA, KRT18P2, CTD-2116N17.1, AC002310.17, H4C11, LMBRD2, MYBL2, ZNF736P6Y, AC013461.1, UBE2MP1, POLQ, XRCC6P4, POLA1, AC016712.2, CTD-2140B24.4, ZNF718, RPL13P, TMOD3, LDHAP7, TAF4, CNN2P7, CTC-281F24.2, WDR31, PPIAL4A, H2BC15,
H3C13, CBX3P1, RP11-7D5.2, KRT18P16, PURB, COA5, SMG1P1, DSN1, SLF2, OR2L8, RP3-486D24.1, SRBD1, MED13, EIF4BP5, BRIP1, NPM1P29, SPC24, TOP2A, EEF1A1P42, MCM7, ZNF850, CAP1P2, NSUN2, HNRNPA1P38, RP11-175P19.2
